Organism: Candida albicans SC5314
Source: Candida Genome Database phenotype annotations

Genes whose perturbation gives this phenotype (6):
- GOA1 (Goa1p): null, homozygous diploid, classical genetics PMID:38592962
- HMA1: null, homozygous diploid, classical genetics PMID:38587411
- NDH51 (Ndh51p): null, homozygous diploid, classical genetics PMID:38592962
- QCE1: null, homozygous diploid, classical genetics PMID:38592962
- RAP1 (DNA-binding transcription factor): null, homozygous diploid, classical genetics PMID:39575984
- TIP41 (Tip41p): null, homozygous diploid, classical genetics PMID:37740510

Phenotype: resistance to chemicals: increased (mTOR inhibitor)
Parent terms: is a resistance to chemicals: increased
